Relations of Saccharomyces cerevisiae OST4 in curated interaction databases, through Pathway Commons

OST4 interacts with CCR4 (BioGRID) [PMID 29158339]; NAB2 (BioGRID) [PMID 19840948]; PRM1 (BioGRID) [PMID 16093310]; WBP1 (IntAct/BioGRID) [PMID 16093310, 16754853, 18334218, 19365066].
OST4 is in a complex with WBP1 (IntAct) [PMID 14681455, 16297388, 16317064, 29301962].